Organism: Homo sapiens
Source: Probes & Drugs

Targets (12):
- PPO1: biochemical pActivity 7.37
- PSMB8 (proteasome 20S subunit beta 8): covalent; biochemical pActivity 4.21
- HSD17B10 (hydroxysteroid 17-beta dehydrogenase 10): biochemical pActivity 5.5
- PPO3: biochemical pActivity 7.37
- POLB (DNA polymerase beta): biochemical pActivity 5.4
- PPO4: biochemical pActivity 7.37
- TSHR (thyroid stimulating hormone receptor): biochemical pActivity 4.4
- ALOX15 (arachidonate 15-lipoxygenase): biochemical pActivity 4.8
- HPGD (15-hydroxyprostaglandin dehydrogenase): biochemical pActivity 5.0
- ALDH1A1 (aldehyde dehydrogenase 1 family member A1): biochemical pActivity 5.05
- APOBEC3G (apolipoprotein B mRNA editing enzyme catalytic subunit 3G): biochemical pActivity 5.28
- PPO2: biochemical pActivity 7.37

Compound: Tyrosinase-IN-22
